# Polyomavirus Infections

Organism: Homo sapiens
Source: Rat Genome Database disease ontology annotations
Evidence codes: EXP inferred from experiment; IEP expression pattern

Infections with POLYOMAVIRUS, which are often cultured from the urine of kidney transplant patients. Excretion of BK VIRUS is associated with ureteral strictures and CYSTITIS, and that of JC VIRUS with progressive multifocal leukoencephalopathy (LEUKOENCEPHALOPATHY, PROGRESSIVE MULTIFOCAL).

Genes annotated directly (8):
- HGF (hepatocyte growth factor): EXP from CTD PMID:25162674
- AICDA (activation induced cytidine deaminase): IEP PMID:28959124
- IFNA2 (interferon alpha 2): EXP from CTD PMID:25162674
- CCL11 (C-C motif chemokine ligand 11): EXP from CTD PMID:25162674
- IL18 (interleukin 18): EXP from CTD PMID:25162674
- GPR179 (G protein-coupled receptor 179): EXP from CTD PMID:25463609
- CCL4 (C-C motif chemokine ligand 4): EXP from CTD PMID:25162674
- IL15 (interleukin 15): EXP from CTD PMID:25162674

Further genes annotated to more specific terms (5):
- CD68 (CD68 molecule)
- FGFR3 (fibroblast growth factor receptor 3)
- MYC (MYC proto-oncogene, bHLH transcription factor)
- NEFL (neurofilament light chain)
- SPA17 (sperm autoantigenic protein 17)

Identifier: DOID:9000386
Synonyms: Polyomavirus Infection; Polyomavirus infectious disease
Parent terms: is a DNA Virus Infections
Child terms with annotated genes: Merkel cell carcinoma (4); progressive multifocal leukoencephalopathy (1)
